Organism: Homo sapiens
Source: Harmonizome dataset GWASdb SNP-Disease Associations
Set type: disease
Association: gene-disease associations by manual GWAS curation
Measurement: genetic association by data aggregation from genome-wide association and other genetic association studies

Genes (40):
JAM3 ABCA4 IRF6 SYT14 UTP25 NTN1 SHTN1 PAX7 TRAF3IP3 COL8A1 FILIP1L TTR ARHGAP8 ZIC2 C3orf52 NKAIN3 PARD6B ALG14 THADA NFRKB PALLD NAALADL2 CLYBL TP63 FHIT
SHROOM3 SEMA4D NFIB NRG1 ADTRP SLIT3 FLT4 RHPN2 MACROD2 PON2 ARHGEF18 DOCK4 HS6ST1 FAT1 DYSF

Gene list: cleft lip
Link: http://jjwanglab.org/gwasdb/gwasdb2/gwasdb2/go_trait/DOID:9296
